Organism: Saccharomyces cerevisiae S288C
Source: Gene Ontology annotations
Aspect: biological process
Evidence codes: IMP mutant phenotype

Genes annotated directly (1):
- DLD3 (D-lactate dehydrogenase): involved in, IMP PMID:26774271

GO term: lactate biosynthetic process
The chemical reactions and pathways resulting in the formation of lactate, the anion of lactic acid.
Identifier: GO:0019249
Synonyms: lactate anabolism; lactate biosynthesis; lactate formation; lactate synthesis
Parent terms: is a lactate metabolic process; is a monocarboxylic acid biosynthetic process
